# multiple epiphyseal dysplasia 6

Organism: Xenopus laevis
Source: Alliance of Genome Resources disease annotations
Evidence codes: IEA electronic annotation

A multiple epiphyseal dysplasia due to collagen 9 anomaly that has material basis in heterozygous mutation in the COL9A1 gene on chromosome 6p13.

Associated genes (1):
- col9a1.L (collagen, type IX, alpha 1 L homeolog): implicated via orthology, IEA based on COL9A1 (Hsa)

Identifier: DOID:0070301
Synonyms: EDM6
Parent terms: is a autosomal dominant disease; is a multiple epiphyseal dysplasia due to collagen 9 anomaly
